# ISG15-specific peptidase activity

Organism: Homo sapiens
Source: Gene Ontology annotations
Aspect: molecular function
Evidence codes: EXP inferred from experiment; IDA direct assay; IEA electronic annotation; TAS traceable author statement

A thiol-dependent isopeptidase activity that cleaves ISG15 from a target protein to which it is conjugated.

Genes annotated directly (2):
- USP18 (ubiquitin specific peptidase 18): enables, EXP PMID:11788588; IDA (has input CGAS; part of negative regulation of cGAS/STING signaling pathway) PMID:38421872; IEA
- USP43 (ubiquitin specific peptidase 43): enables, TAS

Identifier: GO:0019785
Synonyms: ISG15-specific protease activity
Parent terms: is a cysteine-type peptidase activity; is a ubiquitin-like protein peptidase activity
